Set: cell projection part
Species: Homo sapiens
Database: Harmonizome dataset COMPARTMENTS Text-mining Protein Localization Evidence Scores
Description: Any constituent part of a cell projection, a prolongation or process extending from a cell, e.g. a flagellum or axon. (Gene Ontology, GO_0044463)
Set type: cellular component
Association: protein-cellular component associations from automated text-mining of biomedical literature
Measurement: association by text-mining

Genes (1643):
NEFH, TAC1, SYP, NEFM, TH, CALCA, ENO2, NGF, PVALB, MARCHF7, CALB1, CHAT, BDNF, NPS, SEMA3A, GAD2, MAP2, GRIA1, LCT, NPY, GAP43, ACHE, GRIN2B, CALB2, SST,
ALPP, GFAP, ALPG, ALPL, ANPEP, IGF1, NEFL, MBP, SLC17A6, SLC17A7, GRIN2A, NES, CALM3, CALM2, CALM1, NTN1, ANK3, CDK5, INA, CNTNAP1, SI, NFASC, GRM1, MAPT, SYN1,
VIP, MAP1B, CNR1, LAP3, PPP1R9B, DNAH9, MAG, TRPV1, SHANK3, DBN1, NGFR, DBH, DNAH8, B3GAT1, NCAM1, NTF3, CCK, RBFOX3, HOMER1, DLG3, DLG4, PDYN, CNTN2, TUBA1A, TREH,
GPHN, NRP1, DLG1, INS, NRCAM, SLC18A3, KCNA2, CHGA, TACR1, CRH, GAN, GDNF, SERPINE2, NTS, TJP1, FMR1, CAMK2G, MAP4, PSD, SCN8A, PTH, GAL, RAC1, RTN4R, RAC3,
DNM2, GRM5, GRIA4, SLC6A1, SEMA3F, MGAM, DNAH5, GAD1, BCHE, KCNA1, SHANK1, SHANK2, GRIA2, SLC32A1, CDH2, DPP4, POMC, PNMT, KNG1, RTN4, OPRM1, ODF1, DES, GNRH1, CDC42,
SPTBN4, STMN2, SRRM1, NDUFB11, FGF2, NHERF1, SLC34A1, SRC, SLC2A2, GUK1, DYNC1H1, COA8, IFT88, APP, DNAH14, DNAH12, MME, DCX, MEP1B, SPAG6, EFNA5, MEP1A, EPHB3, TRH, GABBR1,
GGT1, CBLN1, HTR1A, AKT1, SOD2, CHRNA4, GUCY2C, THY1, RELN, EPHA4, OMG, DYNC2H1, IFT172, SYNPO, ALB, SLC17A8, FYN, BSN, FN1, RHO, TPH1, NPR1, L1CAM, SEMA4D, ANK1,
EZR, ACE, DPYSL2, PDZK1, KIF3A, SHH, DLGAP1, TAP1, PLXNB1, FOS, IFT52, GRIP1, IFT20, ISL1, SLC1A2, ACTG1, SLC1A6, SLC6A4, CRMP1, PLXNA1, GRIK1, ACTB, EPHB2, NRP2, FGF23,
SLC34A2, S100B, DNAI1, NRGN, SDF4, GRIA3, ACP3, GRM2, PICK1, BCS1L, CD34, GRID2, GHRH, P2RX3, AVP, CREB1, RCVRN, CSN1S1, PLXNA3, CNTF, HCN1, KCNQ2, RGMA, ARC, LRRC7,
CAMK2A, IFT57, MPZ, ADCY2, NT5E, SLC9A3, ALPI, GRP, SLC5A1, NEO1, LRP2, RSPH4A, NTF4, NLGN1, TNC, CRY1, GLUD2, ICAM5, MOG, COMT, SCN10A, SEMA3C, KRT20, SLC3A1, REN,
TRPA1, NHERF2, FTH1, GLS, TF, DCC, IFT27, DPEP1, GJD2, IFT140, SYT1, GLS2, KCNC1, FTL, MYO5A, PLA2G1B, DNAI2, GRIN2C, SLC6A2, IFT46, HTR3A, SLC46A1, SNX1, SLC6A19, KCNQ3,
ASCL1, PSEN1, DDC, DRD2, ODF2, PLXNA4, NGEF, CARTPT, DPYSL3, CBLIF, SLC34A3, WDR19, SLC20A2, KCNA6, ANK2, PHF1, PTPA, CNP, HOMER2, DISC1, NPC1L1, BAIAP2, ROBO2, CTTN, MSN,
KCNA4, LRPAP1, TMPRSS15, ARL13B, PMP22, GLB1, SCN3A, RDX, NEXN, GRM7, GRM4, IFT81, SNX2, MAGI2, NLGN2, PRL, RRAS, HCRT, SLC15A1, SLC1A3, GLDN, TNR, MARCKS, HRH3, FGF1,
TUB, POU4F1, OPHN1, IFT25, CRHR1, NRG1, GSK3B, KIF17, HCN2, CABP1, RAB8A, CA4, CRYAB, EHMT1, SEMA3E, SLC36A1, NCS1, IFT80, GLUL, FUT4, NSF, VASP, EDA, TRPM8, DLGAP2,
JUN, SLC17A5, PAX6, ESR1, EFNA2, FOXJ1, TECTA, SMO, SLC1A5, MEA1, SLC18A2, UNC5A, OLIG2, IGHV1-2, RSPH6A, TACR3, GCG, PACSIN1, PTPRD, SLC10A2, SLC47A1, MB, PTPN12, DPYSL5, NEUROD1,
GRID2IP, CUBN, CASP3, CAST, PTPN11, ITPKA, GDA, IFT74, AKAP3, OPN4, TACR2, TRPC5, CD99, EFNB1, TIAM1, AIF1, PRNP, HCN4, STRN, SPAG16, ANXA7, PFN1, ELAVL3, RAP1GAP, CD68,
SAG, NOTCH1, PAK3, NPPA, PROS1, SYT2, SMN2, TTLL6, GPR148, SEMA5B, PFN2, CTNND2, NF1, DYNC2LI1, GRIN2D, BASP1, PISD, PPP1R1B, NRTN, KARS1, APOE, DNAH11, GPR162, CA2, DCTN1,
PTPRZ1, CELSR3, DSCAM, SPAG4, PENK, SLC6A7, ENPEP, SLC11A2, CYBRD1, VAMP2, RICTOR, SLC26A3, RSPH1, STX1A, HSPB1, TEKT2, TRPC1, PKN1, GAST, DYNLL1, FSCN1, ROBO3, PACRG, GDF5, TRPC7,
HSPA4, DNALI1, RBM10, PYY, MECP2, PNPLA6, SCG2, EPB41, ERBB4, AMPH, GLI3, SLC2A5, DECR1, GJB1, SLC26A6, ITPR1, CDK20, SNAP23, HYDIN, SNCG, EIF4G2, RND1, CNKSR2, PRX, CASK,
CAPN2, GYPE, RPGR, MTMR2, ARF6, KCNAB2, HTT, EFNB3, UNC13A, NCAN, SLC60A2, ABAT, YWHAQ, CIMAP1A, SPEF2, ADCYAP1, PAK1, COX5A, DMD, B9D2, IGF2BP1, CA13, CRIPT, GANAB, ST8SIA2,
PFN4, KALRN, GALC, DAGLA, BBS2, TTL, CA1, NAV1, SEMA3B, SNX6, ADA, OXT, MMEL1, AANAT, ODAD2, SDC2, BBS4, CD44, SEMA3D, AKAP4, CCDC39, BCAN, STRN4, VAMP1, TSPO,
SCN2A, VAPA, NRN1, NF2, LEP, AKAP1, LIMK1, GGT6, CADM1, AGAP2, ESR2, CPEB1, PPY, DPYSL4, P2RX2, CC2D2A, NEU2, ACTN2, B9D1, LGALS4, MGP, INSR, F8, GGT7, GGT5,
GGTLC1, MTOR, ATF3, CD79A, DSE, NEUROD6, TFRC, CAT, MYLK, P2RX1, ARHGAP32, ATP11A, FAT1, TEKT4, IQSEC2, CNTN6, ABCC2, DYNLT1, NTNG2, SLC16A7, GOT2, TP53, ROBO1, RPGRIP1L, ASIC3,
RYK, NTRK2, PPFIA1, SPAST, CAPNS1, HRH1, GAPDH, VPS29, SORCS2, XPNPEP3, SNX5, DNAJB13, GSTA3, CST3, EPB41L2, GLI2, EPS8, GSTA4, GSTA2, PLAT, SLC1A7, FUS, CABYR, GSTA1, IFT122,
IFT22, CEP290, FARP2, PPFIA3, S100G, ARHGEF6, KCNC2, DRC4, LTF, BBS5, HTR1F, RGS7BP, VPS72, DNAJC5, SNCB, LYZ, AQP4, SPATA18, DYNC2I2, ADORA1, ARPC4, BBS7, PLEK, PHEX, PRKAR2B,
VCL, TULP3, VANGL2, SLC22A8, PCDH11Y, TRPV2, TNF, ITPR3, CCDC40, PNOC, EFNA1, GIT1, EPHB1, HTR1D, PCDH11X, DPEP3, EFNA3, NHERF4, CTTNBP2, HTR1B, NETO1, PTPN3, MMP9, MAPK8, DPEP2,
PAFAH1B1, PALM, KIF3B, CACNA1A, DSP, KRT7, IFT54, WAS, ENGASE, MNX1, RAPH1, HDC, ADRA2A, ARTN, SMCP, GRIN1, DYNLT2, SLC26A2, EFNB2, NCKIPSD, AQP1, PNLIP, SLC28A2, AFP, CFTR,
SLC1A1, STXBP1, TEKT3, EWSR1, XPNPEP2, GLI1, FGF14, ARHGEF7, KIF2A, DAG1, NPEPPS, BEGAIN, DNAAF11, UNC5C, ODAD1, HNRNPR, AACS, PTCH1, RPGRIP1, CST11, IL1RAPL1, ARHGEF28, SNX3, TRPC3, LINGO1,
RAB3A, FXR2, MAP1A, TPM1, CHRM2, EPHA7, CST8, MAOA, CEP164, UNC5B, HCN3, MAOB, RSPH9, SYNM, CABIN1, MSH6, AQP9, LCA5, SEPTIN5, KIF1A, FABP6, KIRREL2, PTPRS, PTN, GPX5,
POU4F2, PTPRC, GANC, TRIM2, SLC24A1, RET, CACNA1B, HBA1, SEPTIN7, ANKS1B, STX3, PKD2, DTNBP1, SNX4, NLGN3, LPO, ABCG8, LATS1, HBA2, ENTPD2, DNM3, SRCIN1, CADM3, CEND1, UBC,
ARHGEF9, NCK1, SNX27, UGT8, DRC2, PTPRF, SPAG9, GHRL, FGFR1, ADGRL2, FOLR1, GAL3ST1, TLR5, UNC13B, EGFR, SEMA4A, CAMKK2, PTEN, FOLR2, HAP1, B2M, CPLX1, FAAH, ODAD3, DRAXIN,
ATP2B2, GPX4, GNAT3, TARDBP, NR3C1, VIM, MMD, RPS27A, MCF2, G6PD, SLC5A2, RIMS1, PXN, PLB1, MPDZ, LALBA, C1QTNF5, GSN, BTBD3, MUSK, GOT1, CTBP2, SPA17, PLG, SNX10,
SMN1, CYFIP1, NPHP4, PORCN, GRIN3A, SEMA6C, ALS2, ARF3, OGT, NTNG1, LGI1, SNX9, MKS1, UBB, KIF5A, RAPGEF2, RAB1B, CAMK2B, KEL, EPHA3, TTR, LIN7A, TCTN1, ADM, NFYB,
GRIK2, P2RX7, GPX1, SCGN, IARS1, HOMER3, TSC2, TMEM231, ENTPD1, CD4, ZFR2, MYO10, ABCC4, SLC8A1, SEMA5A, GNB5, NRXN1, GPRIN1, CAPN1, SRGAP2, IGF2, WNT5A, RAP2B, CSAD, GNA15,
AR, ARHGAP18, STARD13, NOS1, TTLL1, EMX1, TTLL8, CORT, TRAPPC4, SAR1A, UCN, GJA1, ACAN, MOB4, MAPK3, GNA11, IL1B, FLRT3, KCNJ9, SPTAN1, PPP1R12A, CDH7, WRNIP1, SNAP25, EMP1,
GMFB, HK1, BAIAP2L1, RUFY3, SLC39A10, VIPR2, KIF5B, EGR2, DNTT, PHOX2A, AKAP5, SLC30A3, TRPC6, ABCB1, TEKT1, SNED1, IL6, DPYS, KRT8, DGAT2L6, DVL1, NAPEPLD, ABCG5, PSENEN, VPS35,
RAC2, LPIN3, NOS3, SDCBP2, VCAN, SLC17A3, OTX1, DNAAF5, CDH19, TTBK2, IFT56, PLXNA2, ETV4, SYNGAP1, DNAAF1, ITGA2, ARL3, AQP7, PRKN, TPGS1, NME8, SCARB1, SLC47A2, BBS1, ELL,
SMC5, UTRN, H2BC11, SOX10, CLDN7, ALLC, ATOH7, FSCN2, TNFRSF19, PLXNB3, MYO6, HTR7, ARHGAP35, MRAP, TUBD1, PTP4A2, FRY, SLC5A11, RBSN, ARHGAP33, CSH1, CTSB, ADGRG2, ROS1, TRNAU1AP,
ADGRB1, ADAM10, GJB6, CRHR2, LRFN5, PPP1R9A, DLGAP3, SHARPIN, SEPTIN6, PANX1, TMEM67, ELAVL4, FGF12, SDC3, GGH, SRGAP3, CBLN2, ASIC2, NTM, ZC4H2, PRR7, ACE2, HSPA9, ZDHHC8, CTSD,
RNASEH2A, KIF21A, IFT38, HTR5A, MYO1A, PDLIM5, NEUROG1, CYLD, CLU, MAPK14, MYOG, KCNQ5, SNPH, PRTN3, ADCY1, SLC22A3, IGF2R, CSH2, SPG7, TAMALIN, LRRC4C, ADAMTSL1, IQSEC3, CD177, HEPH,
CLDN1, PRICKLE2, PLK2, TNFSF13B, SYNPR, PALMD, PYGB, RETREG3, PYGL, FBXO17, CSPG5, ASL, DYNLL2, SLC9A5, DLGAP4, LSAMP, ADGRL3, ASMT, ARL6, PYGM, LRFN1, LRP8, SLC6A20, G6PC1, AFDN,
AGT, PHF12, DOCK1, NTN3, TCTN2, APC, CNTNAP2, IGLL5, CALD1, KCNC4, LDLR, VSX2, SBF2, FGFR2, PITX2, BRWD1, RYR1, TARP, MAPK8IP3, CLSTN1, TTC8, CAMK2N2, MC1R, ADRA2C, FRK,
PTX4, ASIC1, RFX3, TMEM245, SERPINA4, KL, SLC17A4, RNASE10, NSUN7, SHF, TTLL5, ENKUR, XPNPEP1, INPP5J, MARK2, PRLH, LRRK2, AGRN, FZD3, GRM6, FGFR4, ITLN1, BMP7, DYRK1A, PKM,
PCNA, REST, PREP, APBB1, GGT2P, FADS1, NCALD, CDK5R1, TXNDC2, SLC5A10, MLANA, KCNB2, MYO7A, NAT2, RAB23, PROM1, PALM3, PALM2AKAP2, MGLL, DYNC1I2, SRR, TTLL9, PPP1R7, ATP12A, ADAM22,
SCGB2A1, ATP4A, LEPR, PDGFRA, MAP4K4, SPP1, OFD1, ERBB2, HES1, PRSS12, TGFB1, ENTPD3, ODF4, SLC5A9, PTPN13, GRM8, OXTR, TRPV4, STAU1, ENPP7, NDEL1, CKAP4, NPHP1, FSCN3, TPH2,
AP2M1, DNAAF2, NEUROG2, RHOQ, SEMA4F, INVS, HEXA, HSPA8, UBE3A, OPRK1, PDE5A, SPAG17, TRPV6, SCN1A, EGR1, NEK1, LRFN2, SPRED1, CRK, NETO2, CFAP97, HPGDS, NLGN4X, TMTC1, GNG7,
DTNB, ERC2, CDH1, NAV2, EPB41L1, CHRDL2, SLC38A1, OLFM1, SDCBP, PLXND1, CHGB, WNT7A, PLS1, MYO3B, ANXA2, SEPTIN2, SPAG5, FOXG1, PPP1CA, BAG1, FGF8, VEZF1, SLC25A16, STMN3, MYEF2,
BACE1, RTN4RL2, NTRK1, CALY, GRIK4, SLC28A1, BIN2, CDC42BPG, RASGRF2, CYP27B1, PTGS2, SARS1, CBLN3, WDR35, TMEM216, SSTR3, MIA2, IQCB1, C2CD3, KLC3, AKAP14, WHRN, CEP162, ODAD4, PCNT,
KIF27, DNAAF4, DNAH1, SSR3, CRISP1, DNAAF19, DNAL1, CFAP161, FUZ, DNAH10, TRAPPC3, DAW1, CEP41, AFG2A, RPAP3, DPY30, DNAH7, IPPK, MNS1, CILK1, OSTC, DACT2, PRPH2, FRMPD4, GSTM5,
ZMYND10, CATSPER1, FRMD6, TRIP11, SSX2IP, KCNA5, NME3, RP2, AGTPBP1, GSDME, NME4, GJC3, CNTLN, ACOT7, THEMIS, RSPH3, GPM6A, SUSD4, SCN1B, TRAPPC8, TBC1D32, FDFT1, CEP83, SUFU, UAP1,
IFT43, CEP97, PLEKHN1, VDAC2, DNASE2, SNX14, TPRKB, SSR1, ANO2, MAPK8IP1, SNX16, HYLS1, SNX15, KCMF1, SNX8, FSCB, CELF4, GUCY2D, ROPN1L, SERF1A, SERF1B, SNX22, RAB17, DCP1B, EFEMP1,
SSNA1, CAD, CATSPERB, TBC1D24, CATSPERG, ARF4, AK2, BBS12, C1D, AK1, HSPB9, SLC26A8, SNX21, SPEF1, ROPN1, LDB3, TXN, WDFY1, TUBA4A, SAMD4A, DRC7, EFHC1, FEM1B, SNX11, NME5,
KCNAB1, POLL, LGALS3BP, NME2, ATP5MK, KATNAL2, CADM2, UNC119B, FMN1, KLK7, SPZ1, FILIP1L, MARK4, SNX13, FNDC3A, MRRF, GCSAM, INMT, INCA1, SNX33, AKAP11, RGS9, MCHR1, GLRA1, FEZF2,
ERMN, PTOV1, CNTN4, EVC2, RFX1, PRICKLE1, TCTN3, UNC119, SSR2, SNX17, NAT14, SLC51A, KIF7, KCNU1, NEK11, SERPINA2, PKD1, ANAPC2, UNC13C, IDI1, PAM16, PER3, GJC2, USP9X, DOLK,
SNX12, CLDN19, LIMK2, GAPDHS, RILPL1, SNX25, SECISBP2, PALS1, CLPX, HTR2B, ZNF77, CAPZA3, EXOSC5, CTNS, PLCH2, RHOD, CPLX4, STIL, NIN, TMEM237, UPK1A, GUCA1B, HECA, TBC1D5, DNAJB1,
TMEM131, RAB3C, VAV2, CLDN11, SFXN2, PTMS, MPIG6B, DENND5A, CCIN, PPP1R16A, SNX31, TBCC, BTNL2, SRM, TP63, HSPB3, ATP8A2, UMOD, SNX19, CAPRIN1, NFKBIZ, VDAC3, MAP3K20, GOLGB1, CROCC,
NEK4, CYTH1, S100A5, NPR2, EVC, SEPTIN12, PLEKHA2, SPAG1, CPSF4, FAM161B, KCNA7, BBS10, ADIG, DYNLRB1, TBPL1, CADM4, NBPF8, CEP135, CACNA1F, SYT3, PROP1, ZP4, AKR1B1, UTS2, ROM1,
SYT13, SCLT1, HNRNPA3, CNGB1, RGS9BP, MSTO1, NUDC, PCSK7, POU3F1, MADD, DRP2, SH3GL2, PQBP1, PXK, CLPP, CXCL8, MIR27B, POLB, ARPP21, STARD6, GOPC, IL9, CKM, ARHGAP1, DMTN,
JADE1, FAM161A, B4GALNT1, CBL, PCSK1N, CLMP, ARSH, S100A1, PDC, UTS2R, GALE, TNPO1, CCT6A, IPO13, PTPRB, SACS, GRM3, SLC25A31, HSPB7, MICAL1, ELMO2, SDCCAG8, CRIP1, FGF13, ATN1,
HSPD1, RAG1, ANKMY2, PAQR7, PRMT1, CLTC, PPAN, SLC36A2, CYP24A1, CFB, ABCC11, FARP1, PLAC1, KATNA1, HCRTR1, MIF, SERPINH1, NISCH, SLC40A1, CXCR6, DDX1, TSLIG3A, CCDC22, CCDC93, OAZ2,
FBF1, LSR, WWC2, OAZ1, YJU2B, CLEC3A, IFT70B, NAIP, ARR3, MSLNL, ARFIP2, SEMA6A, MYOC, ADAMTSL3, HPCA, ERBB3, HSPB2, PACSIN3, OPALIN, ITPKB, AGO2, EEA1, GNAS, BAG2, DYRK4,
SCHIP1, CLEC2B, TWF2, TGS1, OAZ3, KRT9, TRPM1, RAB3B, KHSRP, CLEC10A, NEDD9, RAB28, ZPBP, GALP, ETV5, TMSB10, CD14, SHBG, ALMS1, NPAS4, NALF2, SCD5, ZP2, GPR161, RABEP1,
RAX2, MAPRE1, TXLNB, SOD1, CPNE6, MCHR2, RILPL2, CCNF, ERC1, DUOXA1, CA3, PDP1, PLEKHB1, IGSF8, PARD3, FLII, ELSPBP1, SPAM1, ESCO2, CD1C, CNOT2, HTR6, CYTH2, PPL, SLC16A4,
SCN4A, CDC5L, LGR4, STRBP, CXCL16, MIR19A, SCN2B, SORBS3, STK38L, ACLY, KLK1, PHTF1, RANBP3, APBA1, NLRC4, SLCO4C1, DOCK7, DGCR8, NBL1, CST4, CLDN10, SLC26A4, CDC34, MAPRE3, MESP2,
SLC12A5, GCA, TANC2, RAPSN, MTR, DCPS, BBS9, ASAH2, CARM1, RTN4RL1, OPRL1, SLC22A12, PLEKHA1, SYBU, DAGLB, DEFB126, CNIH2, MN1, GP2, JAM3, IGF1R, SH3GL1, SNRNP40, LMLN, DMAC2L,
SLC19A1, LPCAT3, TOE1, ADAM7, LRBA, IRF6, FYRD1, GABRA1, CXCL12, CEL, LGALS13, TMPRSS13, EXOC2, SLC7A9, KLKB1, CEP131, ZNF91, ATP6V1E1
